Transcription factor: Mafa (MAF bZIP transcription factor A)
Species: Mus musculus
Database: TFLink, small- and large-scale evidence

Targets (1050):
Prob1, Pgrmc2, Sesn1, Tnpo1, Scg2, Exoc5, Aifm1, Gm10720, Klf5, Caprin1, Cinp, Nkx6-1, Ascc1, Xpot, Zfp963, Srrm2, Isl1, Pcbp2, Kctd6, Secisbp2, Tmed3, Arhgap39, Mettl21a, Siva1, Ica1,
Hbp1, Noa1, Map2k4, Iqgap2, Atxn2l, Tppp3, Vapb, Snx11, Gart, Coasy, Nipsnap2, Hrh3, Pja2, Sema6d, Fam117b, Phf2, Bicdl1, Dgat1, Myef2, Krit1, Mapk8ip2, Manf, Wfs1, Ercc6l2, Ptov1,
Icmt, Atg2a, Ccdc88a, Mrtfb, Uckl1, Pigq, Golga4, Foxo6, Vps8, Tlcd3a, Snapc3, Txnl4a, Slain2, Cct8, Ddx3x, Rps3a1, Nfe2l1, Rpl9, Ftsj3, Chst12, Gpd1l, Usp31, Ndor1, Mlf1, Blmh,
Baz2b, Ptprd, Snx32, Wipi1, B3galt2, Spcs3, Csnk1d, Fam222a, Rock1, Fam187b, Usf2, Pusl1, Mical2, Ggct, Mrnip, C2cd4c, Gins2, Bcl2l11, Pnrc1, Rbbp6, Rbpj, Arf6, Tmem167b, Bach1, Zfat,
Rab33b, Pcid2, Cyth3, Stag2, Atl1, Qrich1, Impdh1, Znhit2, Ninl, Washc5, Agpat2, Mtnd5, Glud1, Spryd3, Timm22, Tspan4, Slc35f5, Ift46, Mrps33, Hspd1, Txndc17, Brd4, Proser1, Ttll5, Polr3e,
Ctsf, Pptc7, Alkbh2, Dyrk1b, Nr1h4, Cdc37l1, Rnft2, Rps27l, Tm9sf2, Nudt9, Marchf7, Fmo1, Eif2a, Cpne8, Man1c1, Fras1, Tasor, Dstn, Zcwpw1, Dnajc14, Lonp2, Limk2, Gm10961, Adgrg1, Exoc4,
Arf3, Macrod2, Tnrc6b, Elmo2, Lamp1, Ptk2b, Unc50, Mpv17l, Papola, Mrpl39, Slc35e1, Gm9955, Apbb2, Mapkap1, Trim11, Rpl37a, Ccdc127, Mphosph8, Fgd1, Midn, Gfm2, Zbtb24, Dnali1, Lrrk1, Slc38a12,
Lsm14a, Josd2, Slc35a1, Lrrc20, Tmem147, Ubr2, Rbl2, Spata6, Dnai1, Map3k4, Slx4ip, Zfp740, Fyn, Upf1, Piezo1, Poc1b, Rabggtb, Phlda3, Aamdc, Lrba, Cdc42bpb, Vgll4, Tm2d2, Esco1, Mtnd6,
Phf13, Mdh2, Cggbp1, Ehd1, Fam133b, Trp53i11, Cdkn2c, Tnks2, Scrt1, Zfyve26, Trap1, Adck1, Usp1, Coa5, Nsd3, Skil, Enc1, Arl13b, Nsmce2, Aarsd1, Plscr3, Camsap2, Ppp4r4, Gars1, Agbl5,
Cacna1a, Zfand3, Ccne1, Mmab, Gzf1, Tpt1, Gm10801, Pepd, Vps29, Alkbh5, Bcl7a, Rps5, Cirsr, Id4, Lyplal1, Mettl15, Sugp2, Ccdc88c, Sowahc, Ppp1r8, Ablim1, Dcun1d3, Garnl3, Rtn4, Hopx,
Rpl15, Ost4, Capns1, Dhodh, Tcea2, Acat2, Gak, Tyms, Rasd1, Cnih4, Gnb1, Zcchc2, Tdrd7, Elf2, Rrm2b, Herc1, Tob1, Mtmr6, Nsmaf, Zkscan2, Crcp, Snx3, Med8, Kdm5b, Tspan14,
Atad3a, Apex1, 2310033P09Rik, Gm11168, Slitrk6, Tmem106b, Atg5, Phtf2, Phf3, Strada, Per1, Acbd4, Gm10715, Hps5, Pdxdc1, Spata31e2, Eid2b, Naa12, Pabir1, Il13ra1, Polr2b, Slc45a4, Cyb5d1, Kmt2a, Rab8a,
Pdcd2, Cdk12, Naa38, Smim1, Arf4, Sack1d, Spast, Mcc, Oser1, Aph1b, Tm7sf2, Ap2a2, Mrps24, Zfp146, Odr4, Mecr, Rpl14, Ankle2, Msh2, Pskh1, Snx10, Nr2f6, Pgls, Cnrip1, Lrp12,
Emc1, Lsm3, Ccser2, Ube2e3, Idh2, Mcl1, Capn7, Setd5, Tmem42, Wdsub1, Prdm1, Mcf2l, Eva1c, Mrto4, Mta2, Tcp11l2, Nop58, Asl, Syndig1l, Pde7b, Gsn, Mier1, Bcl7b, Anapc10, Flvcr1,
Rock2, Psmc5, Mgat5, Ndrg3, Gtf2h1, Cabp1, Rad9b, Wrnip1, Rab3gap2, Osgep, Fbxo7, Mims2, Rfc5, Cacnb2, Ccdc122, Tmem170, Trmt13, Xrcc3, Kdm3b, Cyth1, Ctnna3, Rcan1, Ascc2, Arl3, Polr1b,
Rogdi, Sphkap, Rbmxl1, Ero1b, Gm10190, Mfsd6l, Srebf1, Ttc8, Lrp2bp, Ca7, Gcc2, Oxr1, Aup1, Eif4e, Glce, Atf6, Pom121, Rpl21, Drosha, Bcar3, Nr4a1, Saysd1, Atp5f1a, Atp1b1, Pdx1,
Lrrfip1, Hmbox1, Septin10, Brpf1, Eif2b5, Fam114a2, Opa3, Med30, Yif1b, Nr6a1, Xrcc4, Lhx1, Mmaa, Ccdc186, Tspan15, Mafg, Ankrd16, Tsc22d2, Kif5c, Shprh, Jtb, Phlpp1, Marchf3, Dgkz, Txndc11,
Utp3, Fam219a, Kir3dl2, Jpt2, Hadhb, Mxd1, Rad23a, Pik3r1, Pde4dip, Dip2c, Etv6, Map4k4, Atp6v1b2, Stambpl1, Cdc37, Cltc, Mfsd11, Wdr7, Ankhd1, Fbh1, Trmu, Adrm1, Shld2, Rnf128, Phlpp2,
Rgs7, Zfp148, Scrn3, Actr3, Adh1, Pspc1, Foxa2, Ttpal, Arfgef3, Sgsh, Lasp1, Zfp764l1, Chmp4b, Cdk4, Galc, Csn3, Lpin1, Coq10b, Aars2, Prl7a1, Srsf11, Dtnb, Add3, Wdr5, Trim29,
Nhlrc3, Plekhg1, Mideas, Tmem138, Mtcl1, Pcx, Pole3, G6pc2, Nbeal1, Eaf2, Rdx, Dagla, Mtfr1l, Mia2, Prlr, Dnpep, Rhobtb1, Map2k2, Hes1, Pou2f1, Zfp768, Creb1, Slc16a6, Atp8a1, Dazap2,
Rnase4, Mafb, Ky, Rab23, Bod1l, Birc2, Rsrp1, Maskbp3, Stat5a, Ang, Celf1, Nptxr, Mipep, Ins2, Etv1, Gins3, Pkdcc, Swi5, Pik3r2, Taf1b, Bcr, Shisal1, Psmd1, Kctd12, Dnm1,
Tex261, Nsa2, Tmem175, Commd1, Mapre3, Prpf40b, Thoc7, Tmtc2, Arnt, Hacd3, Mapk9, Smarcc1, Tubgcp2, Mecom, Bcl10, Cdc73, Apba1, Fam171b, Ass1, Stard3nl, Msl2, Dnai4, Ercc3, Rnf139, Mcrs1,
Prmt9, Itgb1, Rwdd2b, Szt2, Hibadh, Gdi2, Axin2, Slain1, Phyhipl, Sec61b, Fgl2, Anapc16, Zfp653, Zbtb2, Jup, Kntc1, Xpc, Lifr, Map4k5, Fos, Nanp, Gprin1, Ppp2r3a, Nfkb1, Psmg2,
Dtd1, Ctsl, Slc26a11, Ubr4, Papss1, Atp1a1, Rtn3, Cog2, Urb1, Sdha, Sfxn2, Mex3b, Lactb2, Pabpc1, Tcf4, Macir, Nkx2-2, Vps37b, Pcsk1, Kat6a, Spg7, Alcam, Gm5113, Prrc2b, Spsb4,
Phospho2, Mfap3, Rai14, Cnnm3, Cyb561a3, Rpp25, Cgn, Fhit, Sbf2, Gtf2h2, Otud1, Spring1, Arid1a, Ing5, Slc29a2, Epc1, Cspp1, Skic8, Msto1, A630076J17Rik, Ltbp4, Vapa, Cep76, Slc15a4, Trim2,
Slc10a7, Adnp, Mars1, Smarce1, Gpsm2, Dipk2a, Sde2, Tbk1, Dhcr24, Gopc, Zfp213, Srl, Kcnab2, Mapk8, Tomm20, Pgs1, Ccnj, Aff1, Kpna3, Rhoq, Zfp235, Akt2, Arpc2, Rab3gap1, Ythdf2,
Otud6b, Dennd4a, Tex2, Fbxo47, Ube2e1, Cherp, Rchy1, Fam168b, Clcn3, Samd4, Rufy3, Syncrip, Abce1, Iapp, Plbd2, Dennd4b, Casc3, Ccnh, Aldh9a1, Ss18l2, Nrep, Cfhr1, Bbc3, Kdm3a, Tmem203,
Crebrf, Tepsin, Htra2, Ro60, Trp53i13, Pla2g6, Hsp90aa1, Tsc22d1, Gpr12, Mkrn1, Eif3d, Arhgap26, Itgb5, Sri, Rwdd1, Lsr, Slc2a2, Rell2, Ttc9c, Cep85, Zfp839, Fstl3, Erg28, Gm21738, Zdhhc20,
Memo1, Mkks, Wtap, Serp1, Rhbdd3, Ipp, Tbc1d16, Hook3, Oxld1, Nfatc2ip, Tipin, Tmem106c, Nphp4, Plcb1, Hyi, Ghitm, Cdca2, Ttll13, Dpy19l1, Trp53inp2, Acin1, Vezt, Chd6, Ssbp1, Ap5b1,
Itpk1, Irgq, Comtd1, Zdhhc4, Ptprj, Creg1, Rad51b, Polr3h, Tmed2, Galk2, Snx5, Ptpn3, Myo6, Cirbp, Kif20b, Cox18, Zfp426, Ago2, Armc6, Kdsr, Abhd3, Coro2b, Eif4enif1, Hspe1, St8sia5,
Cpeb4, Pkn2, Qdpr, H4c1, Map3k7, Osgin1, Trim46, Ksr1, Fhod3, Gm10719, Tbcc, Shb, Hsdl1, Tysnd1, Bsg, Vps51, 4933430I17Rik, Tigd5, Naglu, Cfap97, Mynn, Nol12, Pdik1l, Mtpap, Mlh1,
Reep2, Arsa, Erbin, Snip1, Atp4a, Nat9, Nsun4, Tmem131l, Pde7a, Txnrd1, Nme4, Limch1, Scn9a, Tanc2, Cpm, Acap3, Vangl2, Etv5, Atp6v0a1, Prr13, Chid1, Nsrp1, Rev3l, Txlng, Sypl1,
Aldh4a1, Llgl2, Preb, Laptm4b, Cnot6, Zfand5, Alg2, Slc33a1, Ptpru, Yipf6, Gm10717, Nkiras1, Snx30, Tube1, Eif3a, Dtwd2, Zfp652, Gcsh, Uts2b, Pbx3, Eloc, Abhd2, Sgo1, Zfp398, Ociad1,
Spaca6, Cmc1, Alad, Suco, Abhd4, Fam229b, Nanos1, Tbpl1, Kctd15, Tor3a, Btrc, Synrg, Dnajc3, Cnih1, Mgme1, Gng5, Cep95, Lcorl, Ppp2r5d, Zfp637, Arhgap22, Rimbp2, A330017A19Rik, Fbrsl1, Kif18a,
D5Ertd579e, Nsun3, Stk3, Tph2, Zbtb7a, Gna11, Pde10a, Dnaja1, Hadha, Arrdc3, App, Dnaaf1, Ttc39b, Ulk2, Rmc1, Zdhhc21, Glb1l2, Ube2ql1, Eef1d, Nutf2, Cers6, Per2, Rb1cc1, Ctxnd1, Mrs2,
Cyp51, Cryba2, Lrrc8b, Rbck1, Fnbp1l, Gale, Zfp318, Usp32, Entrep2, Herc4, Cbs, Osbpl5, Adgrf4, Gnl2, Uchl5, Lpcat3, Gdpd5, Pip4p1, Ddhd2, Rapgef1, Ndufaf8, Ppp6r3, Mepce, Psmd5, As3mt,
Ccdc40, Trmo, Hnrnph3, Egln2, Edf1, Slc72a1, Ergic1, Ndufs4, Rnf170, Zc3h14, Chaf1b, Arhgap35, Agl, Usp6nl, Bcap31, Polr2l, E2f4, Cd47, Abcg1, Ap5m1, Sf3a2, Ypel3, Plekhj1, Nt5c3, Rplp2,
Slco1a4, Ehd3, Psma3, B4galt7, Ankrd12, Ppp3r1, Prmt3, Ewsr1, Fpgs, Ttc34, Tlcd4, Atxn7l3b, Pcmtd2, Glp1r, Golga5, Dock8, Lss, Specc1l, Nsfl1c, Ttc7, Rara, Col2a1, Srsf2, Spata1, Denr,
Peli1, Mfap3l, Mob1a, Serbp1, Ints9, Eapp, Nup107, Foxj2, Grhl3, Serinc3, Ahdc1, Chd2, A530084C06Rik, Rnf157, Mrpl2, Sar1a, Mllt3, Mrpl48, Atad2b, Usp2, Lacc1, Ankib1, Npr1, Zfp592, Prdx1,
Clk4, Ss18l1, Plce1, Scaf4, Dynlt2b, Kiz, Mrm1, Edem2, Ccdc112, Gm10800, Nrf1, Cdk5rap2, Tfg, Krtcap2, Ccdc137, Gm10549, Tada1, Exosc3, Mvk, Cd164, Lmna, Atp6v1c1, Taf12, Puf60, Son,
Sgsm3, Nlrp4b, Setd3, Tpr, Golgb1, Adam10, Styxl1, Dusp23, Taf1d, Ube2f, Patz1, Yes1, Dazap1, Syne2, Stag1, Kmt5b, Zfp282, Faim, Ap1g1, Csrnp2, Map2k7, Kbtbd7, Nop2, Rab6a, Cul2,
Ccnl2, Gpcpd1, Fads2, Sertad2, Sgo2, Bhlhe41, Commd1b, Hnrnpf, Sirpa, 4933427D14Rik, Fosl1, Tbca, Ins1, Zbtb7b, Gm10722, BC049762, Lmo7, Eif4b, Cul4b, Gpr146, Rpl22l1, Spry4, Zfp62, Atg16l2, Hsf4
